# Cp

Organism: Caenorhabditis elegans
Source: WormBase anatomy annotations

embryonic cell

Genes expressed here (15):
- hcp-3 (Histone H3-like centromeric protein hcp-3): uncertain, WBPaper00005281
- inx-3 (Innexin-3): WBPaper00005835
- mes-3 (Polycomb protein mes-3): WBPaper00005019
- mrg-1 (Mortality factor related protein 1): WBPaper00028985
- nhr-2 (Nuclear hormone receptor family member nhr-2): WBPaper00002779
- pal-1 (Homeobox protein pal-1): WBPaper00002573; WBPaper00004499 | uncertain, WBPaper00025032
- plp-1 (Transcriptional activator plp-1): WBPaper00032400
- ref-1 (Regulator of fusion ref-1): WBPaper00040986
- scc-1 (Sister chromatid cohesion protein 1): WBPaper00005937
- sdz-33 (F-box associated domain-containing protein sdz-33): WBPaper00024645
- sdz-36 (SKN-1 Dependent Zygotic transcript): WBPaper00024645
- sdz-4 (F-box domain-containing protein): WBPaper00024645
- sun-1 (Sun domain-containing protein 1): WBPaper00006526
- tbx-8 (T-box transcription factor tbx-8): WBPaper00006477
- tbx-9 (T-box transcription factor tbx-9): WBPaper00006477

Identifier: WBbt:0006117
Parent terms: is a embryonic cell
